Organism: Saccharomyces cerevisiae S288C
Source: Saccharomyces Genome Database phenotype annotations

Genes whose perturbation gives this phenotype (2):
- ATP11 (Atp11p): null, homozygous diploid, systematic mutation set PMID:24360837
- FPS1 (Fps1p): null, homozygous diploid, systematic mutation set PMID:24360837

Phenotype: resistance to chemicals: decreased (myxothiazol)
Parent terms: is a resistance to chemicals: decreased
